# sterile progeny (part 2 of 2)

Organism: Caenorhabditis elegans
Source: WormBase phenotype annotations

Any variation that compromises the reproductive ability of the progeny of an animal.

Genes whose perturbation gives this phenotype, continued:
- mes-1: (RNAi) WBPaper00004651
- mes-3: (allele) WB:WBVar00000468; (allele) WB:WBVar00000475; (RNAi) WBPaper00004651; 3 more
- mes-4 (Histone-lysine N-methyltransferase mes-4): (RNAi) WBPaper00006395
- mes-5: (allele) WB:WBVar00000469
- mes-6 (Polycomb protein mes-6): (allele) WB:WBVar00000479; (RNAi) WBPaper00005654; (RNAi) WBPaper00002779
- met-2: (RNAi) WBPaper00004651; (RNAi) WBPaper00036429
- mev-1: (RNAi) WBPaper00005654
- mex-1: (RNAi) WBPaper00005599
- mig-6 (Papilin): (RNAi) WBPaper00005654
- mir-5595: (RNAi) WBPaper00036429
- mir-798: (RNAi) WBPaper00004651
- mir-8205: (RNAi) WBPaper00029258
- mog-4: (RNAi) WBPaper00005599; (RNAi) WBPaper00029258
- mog-5: (RNAi) WBPaper00029258
- mpdu-1: (RNAi) WBPaper00040722; (RNAi) WBPaper00045573
- mpk-1: (RNAi) WBPaper00029258
- mrpl-40: (RNAi) WBPaper00029258
- mrpl-41: (RNAi) WBPaper00004651
- mrpl-42: (RNAi) WBPaper00005654; (RNAi) WBPaper00006395
- mrpl-54: (RNAi) WBPaper00029258
- mrps-18.C: (RNAi) WBPaper00005654
- mrps-23 (Small ribosomal subunit protein mS23): (RNAi) WBPaper00004651
- mtr-4: (RNAi) WBPaper00005599; (RNAi) WBPaper00029258; (RNAi) WBPaper00031057
- mup-2 (Troponin T): (RNAi) WBPaper00006395
- mus-101: (RNAi) WBPaper00006395
- myo-3: (RNAi) WBPaper00005654
- mys-1: (RNAi) WBPaper00028549
- nap-1: (RNAi) WBPaper00006395
- ncbp-2: (RNAi) WBPaper00029258
- ndab-2: (RNAi) WBPaper00004651
- ndk-1: (RNAi) WBPaper00004651; (RNAi) WBPaper00006395; (RNAi) WBPaper00029258
- ned-8: (RNAi) WBPaper00006395
- nemp-1: (RNAi) WBPaper00006395
- nfyc-1: (RNAi) WBPaper00006395
- nhl-2: (RNAi) WBPaper00004651
- nhr-114: (allele) WBPaper00042194; (RNAi) WBPaper00042194
- nhr-45: (RNAi) WBPaper00004651
- nhx-2: (RNAi) WBPaper00005654
- nifk-1: (RNAi) WBPaper00005599; (RNAi) WBPaper00005654
- nipi-3: (RNAi) WBPaper00006395
- nlp-40: (RNAi) WBPaper00004651
- nlp-55: (RNAi) WBPaper00006395
- nmy-1: (RNAi) WBPaper00005654
- nmy-2: (RNAi) WBPaper00005599; (RNAi) WBPaper00006395
- noa-1 (G domain-containing protein): (RNAi) WBPaper00040722; (RNAi) WBPaper00045573
- nobh-1 (RNA-binding protein NOB1): (RNAi) WBPaper00004402; (RNAi) WBPaper00006395; (RNAi) WBPaper00036429
- noca-1: (RNAi) WBPaper00004651
- nog-1: (RNAi) WBPaper00005654
- nol-10: (RNAi) WBPaper00005599
- nol-53: (RNAi) WBPaper00005654
- nol-56: (RNAi) WBPaper00005599; (RNAi) WBPaper00005654
- nol-58: (RNAi) WBPaper00005599
- nol-9: (RNAi) WBPaper00006395
- nos-1: (RNAi) WBPaper00038112
- nos-2: (allele) WBPaper00048566; (RNAi) WBPaper00038112
- nos-3: (RNAi) WBPaper00038112
- nosr-1: (RNAi) WBPaper00004651
- npp-1 (Nucleoporin Nup54 alpha-helical domain-containing protein): (RNAi) WBPaper00006202
- npp-11: (RNAi) WBPaper00006395
- npp-19: (RNAi) WBPaper00006202
- npp-2: (RNAi) WBPaper00005599; (RNAi) WBPaper00029258; (RNAi) WBPaper00006202
- npp-20: (RNAi) WBPaper00005654
- npp-4: (RNAi) WBPaper00006395; (RNAi) WBPaper00006202
- nprt-1: (RNAi) WBPaper00029258
- nsun-1: (RNAi) WBPaper00005599; (RNAi) WBPaper00005654
- ntfc-1: (RNAi) WBPaper00005654
- ntl-2.1: (RNAi) WBPaper00006395
- nubp-1: (RNAi) WBPaper00006395
- nud-1: (RNAi) WBPaper00004895
- nud-2: (RNAi) WBPaper00005599
- nurf-1: (RNAi) WBPaper00006395; (RNAi) WBPaper00036429
- oig-3: (RNAi) WBPaper00029258
- orc-2 (Origin recognition complex subunit 2): (RNAi) WBPaper00006395
- orc-4: (RNAi) WBPaper00006395
- orc-5: (RNAi) WBPaper00004651
- pab-1: (RNAi) WBPaper00005654; (RNAi) WBPaper00006395; (RNAi) WBPaper00029258
- pad-1: (RNAi) WBPaper00006395
- paf-2: (RNAi) WBPaper00004651
- par-1: (RNAi) WBPaper00004651
- par-3: (RNAi) WBPaper00005654; (RNAi) WBPaper00006395
- parp-2 (Poly): (RNAi) WBPaper00006395; (RNAi) WBPaper00036429
- pax-3: (RNAi) WBPaper00006395
- pdcd-2: (RNAi) WBPaper00005654; (RNAi) WBPaper00006395
- pdha-1: (RNAi) WBPaper00060084
- penr-1: (RNAi) WBPaper00005599
- perm-4: (RNAi) WBPaper00004651
- pes-8: (RNAi) WBPaper00006395
- pfd-1: (RNAi) WBPaper00006395
- pfd-3: (RNAi) WBPaper00006395
- pfd-5: (RNAi) WBPaper00006395
- pfd-6: (RNAi) WBPaper00006395
- pfk-1.2: (RNAi) WBPaper00004651
- pfn-1: (RNAi) WBPaper00006395
- pgl-2 (P granule abnormality protein 2): (RNAi) WBPaper00038112
- pgs-1: (RNAi) WBPaper00004651
- phkg-1: (RNAi) WBPaper00031057
- pifk-1A: (RNAi) WBPaper00004651
- pigb-1: (RNAi) WBPaper00005654
- pigk-1: (RNAi) WBPaper00040722; (RNAi) WBPaper00045573
- pigo-1: (RNAi) WBPaper00040722; (RNAi) WBPaper00045573
- pigu-1: (RNAi) WBPaper00040722; (RNAi) WBPaper00045573
- pigv-1: (RNAi) WBPaper00040722; (RNAi) WBPaper00045573
- pitr-1: (RNAi) WBPaper00004651; (RNAi) WBPaper00006395
- plc-1: (RNAi) WBPaper00006395
- plc-3: (RNAi) WBPaper00006395
- pmk-2: (RNAi) WBPaper00029258
- pno-1: (RNAi) WBPaper00005654
- pod-1: (RNAi) WBPaper00005654
- pold-2: (RNAi) WBPaper00005654; (RNAi) WBPaper00006395
- pole-1: (RNAi) WBPaper00006395
- pole-2: (RNAi) WBPaper00029258
- popl-4: (RNAi) WBPaper00006395
- ppcd-1: (RNAi) WBPaper00004651; (RNAi) WBPaper00006395
- pro-1: (RNAi) WBPaper00005654
- prp-18: (RNAi) WBPaper00006395
- prp-19: (RNAi) WBPaper00029258
- prp-31 (U4/U6 small nuclear ribonucleoprotein Prp31): (RNAi) WBPaper00029258
- prp-40: (RNAi) WBPaper00004651
- prp-6: (RNAi) WBPaper00006395
- prp-9 (Matrin-type domain-containing protein): (RNAi) WBPaper00005654
- prpf-4: (RNAi) WBPaper00006395
- R02F2.10: (RNAi) WBPaper00036429
- R02F2.6: (RNAi) WBPaper00036429
- R02F2.7: (RNAi) WBPaper00005654
- R05D3.12 (DNA topoisomerase 2;Putative DNA topoisomerase 2, mitochondrial): (RNAi) WBPaper00005599; (RNAi) WBPaper00036429
- R13A5.7 (FBA_2 domain-containing protein): (RNAi) WBPaper00036429
- rab-30: (RNAi) WBPaper00004651
- rab-7: (RNAi) WBPaper00029258
- rae-1: (allele) WBPaper00040910; (RNAi) WBPaper00004402; (RNAi) WBPaper00006395; 1 more
- rbm-22: (RNAi) WBPaper00029258
- rbm-39: (RNAi) WBPaper00006395; (RNAi) WBPaper00029258
- rfc-2: (RNAi) WBPaper00006395
- rfc-3: (RNAi) WBPaper00006395
- rfc-4: (RNAi) WBPaper00005599; (RNAi) WBPaper00036429
- rfp-1: (RNAi) WBPaper00006395
- rga-4: (RNAi) WBPaper00004651
- rha-2: (RNAi) WBPaper00005654
- rheb-1: (RNAi) WBPaper00006395
- rhgf-3 (DH domain-containing protein): (RNAi) WBPaper00006395
- rig-1: (RNAi) WBPaper00004651
- rig-6: (RNAi) WBPaper00004651
- rnp-1: (RNAi) WBPaper00004651
- rnp-7: (RNAi) WBPaper00029258
- rpa-2: (RNAi) WBPaper00006395
- rpap-2 (Putative RNA polymerase II subunit B1 CTD phosphatase rpap-2): (RNAi) WBPaper00005599; (RNAi) WBPaper00006395
- rpb-11: (RNAi) WBPaper00005599
- rpb-12: (RNAi) WBPaper00029258
- rpc-25: (RNAi) WBPaper00005599; (RNAi) WBPaper00005654
- rpl-11.1: (RNAi) WBPaper00005599; (RNAi) WBPaper00006395; (RNAi) WBPaper00036429
- rpl-15: (RNAi) WBPaper00006395
- rpl-23A.2: (RNAi) WBPaper00006395
- rpl-26: (RNAi) WBPaper00005654
- rpl-31: (RNAi) WBPaper00004402
- rpl-35A: (RNAi) WBPaper00005654
- rpl-36A: (RNAi) WBPaper00029258
- rpl-38: (RNAi) WBPaper00005654; (RNAi) WBPaper00006395
- rpl-39: (RNAi) WBPaper00005654
- rpl-4: (RNAi) WBPaper00024497
- rpl-8: (RNAi) WBPaper00006395
- rpn-9: (RNAi) WBPaper00005599; (RNAi) WBPaper00029258
- rpoa-12: (RNAi) WBPaper00005654; (RNAi) WBPaper00006395
- rpoa-49: (RNAi) WBPaper00006395
- rpom-1 (DNA-directed RNA polymerase): (RNAi) WBPaper00006395
- rps-15A: (RNAi) WBPaper00005654
- rps-27: (RNAi) WBPaper00005654
- rsa-1: (RNAi) WBPaper00005599; (RNAi) WBPaper00006395
- rsa-2: (RNAi) WBPaper00006395
- rsl-24D1: (RNAi) WBPaper00006395
- rtcb-1: (allele) WBPaper00046051
- rtfo-1: (RNAi) WBPaper00005654
- ruvb-1: (RNAi) WBPaper00005599
- ruvb-2: (RNAi) WBPaper00005599
- sacy-1: (RNAi) WBPaper00029258
- sams-1: (RNAi) WBPaper00004651; (RNAi) WBPaper00038215
- sams-3: (RNAi) WBPaper00006395; (RNAi) WBPaper00029258
- sams-4: (RNAi) WBPaper00006395
- saps-1: (RNAi) WBPaper00005654
- sars-1: (RNAi) WBPaper00005654
- sas-6: (RNAi) WBPaper00006395
- sbp-1: (RNAi) WBPaper00005654
- sco-1: (RNAi) WBPaper00029258
- sds-22: (RNAi) WBPaper00006395
- sdz-30: (RNAi) WBPaper00006395
- sec-10: (RNAi) WBPaper00006395; (RNAi) WBPaper00029258
- sem-5: (RNAi) WBPaper00005654
- sep-1 (Separin homolog sep-1): (RNAi) WBPaper00006395
- ser-3: (RNAi) WBPaper00029258
- set-1: (RNAi) WBPaper00005599
- sft-4: (RNAi) WBPaper00005654; (RNAi) WBPaper00029258
- sftb-6: (RNAi) WBPaper00038112
- sgt-1: (RNAi) WBPaper00029258
- skr-18: (RNAi) WBPaper00006395
- sld-2: (RNAi) WBPaper00029258
- sma-10: (RNAi) WBPaper00004651
- smc-3: (RNAi) WBPaper00006395
- smk-1: (RNAi) WBPaper00006395
- smn-1: (RNAi) WBPaper00004651; (RNAi) WBPaper00004402
- smo-1: (RNAi) WBPaper00006395
- smrc-1: (RNAi) WBPaper00031057
- smz-2: (RNAi) WBPaper00004402
- snpc-1.1: (RNAi) WBPaper00005654
- snpc-3.4: (RNAi) WBPaper00005654; (RNAi) WBPaper00006395
- snrp-3: (RNAi) WBPaper00006395
- sor-1: (RNAi) WBPaper00005654
- spd-1: (RNAi) WBPaper00006395
- spr-3: (RNAi) WBPaper00004651
- spt-5: (RNAi) WBPaper00024497
- sptf-3: (RNAi) WBPaper00006395
- sptl-3: (RNAi) WBPaper00004651
- sqd-1: (RNAi) WBPaper00004651
- ssb-1: (RNAi) WBPaper00005599
- ssl-1: (RNAi) WBPaper00028549; (RNAi) WBPaper00031057
- ssp-10: (RNAi) WBPaper00004651
- stn-1: (RNAi) WBPaper00004651; (RNAi) WBPaper00006395
- suox-1: (RNAi) WBPaper00006395
- sup-35: (RNAi) WBPaper00029258
- swsn-2.2: (RNAi) WBPaper00024320
- swsn-3: (RNAi) WBPaper00005654; (RNAi) WBPaper00024320
- swsn-4: (RNAi) WBPaper00031057
- swsn-6 (Actin-related protein 4): (RNAi) WBPaper00024320
- syd-9: (RNAi) WBPaper00029258
- syf-2: (RNAi) WBPaper00006395
- sys-1: (RNAi) WBPaper00006395
- szy-4: (RNAi) WBPaper00005599
- T01B7.5 (Sas10 C-terminal domain-containing protein): (RNAi) WBPaper00005654
- T05G5.17: (RNAi) WBPaper00005599
- T06E6.1: (RNAi) WBPaper00005599
- T12C9.7: (RNAi) WBPaper00004651
- T14B4.3: (RNAi) WBPaper00005654
- T19B4.5 (uncharacterized protein): (RNAi) WBPaper00006395
- T20B12.7: (RNAi) WBPaper00006395
- T22H9.1: (RNAi) WBPaper00005654; (RNAi) WBPaper00029258
- T25G3.3: (RNAi) WBPaper00005599
- T26G10.1: (RNAi) WBPaper00005599
- T27C4.7: (RNAi) WBPaper00029258
- taf-10: (RNAi) WBPaper00006395
- taf-6.2: (RNAi) WBPaper00004651
- tag-273: (RNAi) WBPaper00024497
- tag-322: (RNAi) WBPaper00006395
- tars-1: (RNAi) WBPaper00005654
- tat-5: (RNAi) WBPaper00006395
- tba-4: (RNAi) WBPaper00006395
- tbb-2: (RNAi) WBPaper00036429
- tbc-17: (RNAi) WBPaper00004651
- tbcd-1: (RNAi) WBPaper00004651; (RNAi) WBPaper00006395
- tcer-1: (RNAi) WBPaper00029258
- tct-1: (RNAi) WBPaper00006395
- teg-4: (RNAi) WBPaper00029258
- thoc-2: (RNAi) WBPaper00004651; (RNAi) WBPaper00005599
- tiar-1: (RNAi) WBPaper00029258
- tln-1: (RNAi) WBPaper00006395
- tofu-5 (Twenty One u-rna (21U-RNA) biogenesis Fouled Up): (RNAi) WBPaper00005599
- top-1: (RNAi) WBPaper00006395
- tra-1: (RNAi) WBPaper00006395
- tra-2: (RNAi) WBPaper00005654; (RNAi) WBPaper00006395
- trd-1 (Tetratricopeptide repeat-containing protein trd-1): (RNAi) WBPaper00004651
- tre-1: (RNAi) WBPaper00036429
- tres-1: (RNAi) WBPaper00005599
- trm-61A: (RNAi) WBPaper00004651; (RNAi) WBPaper00006395
- trmt-10C.2: (RNAi) WBPaper00006395
- trmt-6: (RNAi) WBPaper00005599; (RNAi) WBPaper00006395
- trpa-1: (RNAi) WBPaper00004651
- trpp-8: (RNAi) WBPaper00004651
- trr-1: (RNAi) WBPaper00004651; (RNAi) WBPaper00006395
- tsfm-1: (RNAi) WBPaper00005654
- ttc-4 (Cns1/TTC4 wheel domain-containing protein): (RNAi) WBPaper00006395
- tufm-2: (RNAi) WBPaper00004651
- uba-2: (RNAi) WBPaper00006395
- ubc-12: (RNAi) WBPaper00006395
- ubc-9: (RNAi) WBPaper00006395
- ubl-5: (RNAi) WBPaper00006395
- ucr-2.3: (RNAi) WBPaper00005599; (RNAi) WBPaper00006395; (RNAi) WBPaper00036429
- ugt-59: (RNAi) WBPaper00006395
- ula-1: (RNAi) WBPaper00005599; (RNAi) WBPaper00006395; (RNAi) WBPaper00029258
- ulp-1: (RNAi) WBPaper00004651; (RNAi) WBPaper00006395
- ulp-2: (RNAi) WBPaper00006395; (RNAi) WBPaper00029258
- unc-11: (RNAi) WBPaper00004651
- unc-120: (RNAi) WBPaper00006395; (RNAi) WBPaper00029258
- unc-59: (RNAi) WBPaper00006395; (RNAi) WBPaper00029258
- unc-73: (RNAi) WBPaper00006395
- uri-1: (RNAi) WBPaper00005599; (RNAi) WBPaper00006395
- usp-48: (RNAi) WBPaper00005599; (RNAi) WBPaper00006395
- usp-5: (RNAi) WBPaper00006395
- utp-14: (RNAi) WBPaper00004402; (RNAi) WBPaper00006395
- vab-10: (RNAi) WBPaper00004402
- vep-1: (RNAi) WBPaper00004402
- vha-11: (RNAi) WBPaper00005654
- vha-4: (RNAi) WBPaper00005654
- vha-6: (RNAi) WBPaper00005654
- vha-8 (V-type proton ATPase subunit E): (RNAi) WBPaper00005654
- vps-11 (Vacuolar protein sorting-associated protein 11 homolog): (RNAi) WBPaper00029258
- vps-13D (Ricin B-type lectin domain-containing protein): (RNAi) WBPaper00004651
- vps-35: (RNAi) WBPaper00005654
- W03F9.2: (RNAi) WBPaper00006395
- W04D2.4: (RNAi) WBPaper00004651
- W05H12.1 (Activin_recp domain-containing protein): (RNAi) WBPaper00006395
- W06E11.1: (RNAi) WBPaper00005599
- W07E6.5: (RNAi) WBPaper00005599; (RNAi) WBPaper00005654
- W10G11.19: (RNAi) WBPaper00004651
- wars-1: (RNAi) WBPaper00005654
- wbp-11: (RNAi) WBPaper00006395
- wbp-2: (RNAi) WBPaper00006395
- wbp-4: (RNAi) WBPaper00004651
- wdr-5.1: (RNAi) WBPaper00005599
- wts-1: (RNAi) WBPaper00032251
- wve-1: (RNAi) WBPaper00029258
- xnd-1: (allele) WBPaper00048566; (RNAi) WBPaper00038112
- xpd-1: (RNAi) WBPaper00031057
- Y111B2A.12: (RNAi) WBPaper00004651
- Y111B2A.35 (ncRNA): (RNAi) WBPaper00028549; (RNAi) WBPaper00031057
- Y111B2A.36: (RNAi) WBPaper00028549; (RNAi) WBPaper00031057
- Y17G7B.18: (RNAi) WBPaper00006395
- Y19D2B.1: (RNAi) WBPaper00006395
- Y40B1B.7: (RNAi) WBPaper00004651; (RNAi) WBPaper00006395
- Y41C4A.9: (RNAi) WBPaper00006395
- Y41D4B.11: (RNAi) WBPaper00006395
- Y44F5A.1: (RNAi) WBPaper00006395
- Y45F3A.1 (Filament-like plant protein 7): (RNAi) WBPaper00004651
- Y45G5AM.9: (allele) WBPaper00042194
- Y47G6A.15: (RNAi) WBPaper00006395
- Y47G6A.9: (RNAi) WBPaper00006395
- Y48E1B.17 (PIG-P domain-containing protein): (RNAi) WBPaper00040722; (RNAi) WBPaper00045573
- Y48G1C.8: (RNAi) WBPaper00006395
- Y49E10.21 (Conserved oligomeric Golgi complex subunit 7;RAD50-interacting protein 1): (RNAi) WBPaper00005654; (RNAi) WBPaper00006395
- Y49F6B.2: (RNAi) WBPaper00005654
- Y51H7BR.8: (RNAi) WBPaper00006395
- Y51H7BR.t1 (tRNA-Ser): (RNAi) WBPaper00006395
- Y53C12B.1: (RNAi) WBPaper00005599
- Y54H5A.2: (RNAi) WBPaper00005654
- Y55F3BR.1: (RNAi) WBPaper00006395; (RNAi) WBPaper00031057
- Y57A10A.27 (Armadillo repeat-containing protein 4): (RNAi) WBPaper00004651; (RNAi) WBPaper00005654
- Y57G11A.226: (RNAi) WBPaper00024497
- Y59A8A.8: (RNAi) WBPaper00004651; (RNAi) WBPaper00029258
- Y62E10A.23: (RNAi) WBPaper00006395
- Y62F5A.11 (ncRNA): (RNAi) WBPaper00006395
- Y62F5A.12: (RNAi) WBPaper00006395
- Y71H2AM.20: (RNAi) WBPaper00005654
- Y71H2B.12 (ncRNA): (RNAi) WBPaper00029258
- Y87G2A.1: (RNAi) WBPaper00006395
- Y95D11A.1: (RNAi) WBPaper00004402
- Y95D11A.3: (RNAi) WBPaper00004402
- ykt-6: (RNAi) WBPaper00005654
- ZC247.1: (RNAi) WBPaper00004651
- ZC376.8: (RNAi) WBPaper00004651
- ZC395.4: (RNAi) WBPaper00004651
- ZC434.4: (RNAi) WBPaper00005599
- zfh-2: (RNAi) WBPaper00006395
- ZK1127.5: (RNAi) WBPaper00005599; (RNAi) WBPaper00036429
- ZK262.8: (RNAi) WBPaper00006395
- ZK262.9: (RNAi) WBPaper00006395
- ZK632.2: (RNAi) WBPaper00006395
- ZK632.9: (RNAi) WBPaper00006395
- ZK686.1: (RNAi) WBPaper00006395
- ZK686.6: (RNAi) WBPaper00006395
- ZK792.5: (RNAi) WBPaper00024497
- ZK795.3: (RNAi) WBPaper00005599; (RNAi) WBPaper00025169
- ZK856.11: (RNAi) WBPaper00005654
- ZK856.19: (RNAi) WBPaper00005654
- znf-593: (RNAi) WBPaper00005654
- znf-622: (RNAi) WBPaper00005654; (RNAi) WBPaper00006395
- ztf-8: (RNAi) WBPaper00004651; (RNAi) WBPaper00036429
- zyg-1: (RNAi) WBPaper00004699

Further genes annotated to more specific terms (59):
ama-1, gck-1, rsp-6, cdc-48.3, lin-13, lin-38, Y77E11A.7, slc-25A32, par-2, C15H9.4, M01F1.4, ddx-10, K01G5.13, set-25, chch-3, akap-1, glh-1, F58G1.2, ksr-2, set-2, polg-1, kgb-1, mrpl-9, mttu-1, figl-1,
meg-1, spk-1, rpl-29, rsp-1, gld-3, sas-7, gtbp-1, pgl-1, ufd-2, F19B6.1, rsp-2, exos-9, hrpu-1, mdf-1, par-5, met-1, glh-2, deps-1, vpr-1, Y39A1A.18, rpn-10, ell-1, set-31, mes-2, fog-1,
mrg-1, srx-45, par-4, div-1, mdf-2, hpl-2, rsp-5, mct-6, nhr-25

Identifier: WBPhenotype:0001037
Parent terms: is a progeny variant; is a sterile
Child terms with annotated genes: sterile F1 (70); maternal effect sterile (28)
